chromosome (GO:0005694)
Saccharomyces cerevisiae, YeastEnrichr library GO Cellular Component 2018

Set type: genes annotated to a Gene Ontology cellular component

Genes (21):
CST9, CTF4, CTK1, LCD1, MOT1, MRC1, MSH2, MSH4, MSH5, NDT80, PCH2, RAD51, RAD52, RAP1, SCC2, SGS1, SGV1, SKI8, SPO11, TOF1, YCG1
